Organism: Homo sapiens
Source: Enrichr library Rare Diseases AutoRIF ARCHS4 Predictions
Set type: genes associated with a disease
Resource: https://amp.pharm.mssm.edu/geneshot/

Genes (199):
NOTCH2 GASK1B NID1 SNX33 BLTP1 CTIF LOX WDFY3 PLOD2 NAMPT C5 C6 HSPG2 CD109 MXRA7 COBLL1 FHL2 LIMS2 ANO6 FGA CPD SASH1 DOCK1 BMP1 OSMR
HEG1 SPARC CCDC80 DENND5A PCNX1 PLPP3 PALLD LRP10 C8A GNG12 RCAN1 C4A PARVA TECPR2 TRAM2 TLN1 CAVIN1 BMPR2 MBNL2 FSTL1 NID2 FAM114A1 PXDN GLUD1 C2orf72
HNF4A VCAN LAMB1 PXDC1 ECE1 EFEMP2 PICALM ADAMTS2 CALD1 SLC12A4 JCAD SNX18 FZD4 MAT1A HDLBP LAMA4 SLC39A14 SEC23A SEC31A EPAS1 AFF4 COL4A2 C1S ATP2B4 STAT2
TGFBR2 CD59 DST PDGFRB SEPTIN10 LPP UTRN GNAT1 LMO7 ABI3BP ARHGEF40 ERBIN APOL6 IGF2R ITPRIPL2 COL16A1 INHBB CCN2 LTBP2 ITGB1 PPFIBP1 TEAD1 COL3A1 NEK7 RPS6KA3
SPTBN1 HTRA1 CKAP4 CRISPLD2 ATRN H6PD HPR SERPINF2 LAMC1 TSPAN9 LIMA1 ARHGEF12 CDH11 ADD1 LAMA2 SH3GLB1 PTPRM PALM2AKAP2 MBL2 KIF13A ADH1B C1RL FN1 LTBP1 HMGCS2
CFI COL5A2 LAMB2 MFAP5 CREB3L2 PI16 ITGA1 SERPINA1 TMEM127 LRP1 IL13RA1 AKAP13 CPQ F2 FKBP9 CEMIP2 IL6ST NNMT SMAD3 SH3PXD2A APOC3 PPFIBP2 ADGRE3 SLIT3 SLK
EHD2 ACOX2 VTN ITGBL1 CLIC4 MACF1 EVC KIAA1217 EPS8 PDLIM5 ACOX1 IL1RAP AHNAK ZCCHC24 RHOQ SRPX2 NBR1 RNF128 CFLAR CFB SERPING1 MAML2 FNDC3B FMO5 FGB
TGOLN2 NDST1 DOCK5 HIPK3 SEC24D CTDSP2 PDGFRA RRBP1 FGG CHST15 CYP4F3 CFH ABCA6 CYBRD1 TBC1D2B COL12A1 COL5A1 ECM2 CLMP SH3D19 HPX C1R CALU DDR2

Set: Congenital short femur
